Organism: Mus musculus
Source: Gene Ontology annotations
Aspect: biological process
Evidence codes: IEA electronic annotation; ISO sequence orthology

Genes annotated directly (1):
- Abl1 (Abl proto-oncogene 1, non-receptor tyrosine kinase): involved in, IEA; ISO

GO term: protein localization to cytoplasmic microtubule plus-end
A process in which a protein is transported to, or maintained in, a location at a cytoplasmic microtubule plus-end.
Identifier: GO:1904518
Synonyms: protein localisation in cytoplasmic microtubule plus-end; protein localisation to cytoplasmic microtubule plus-end; protein localization in cytoplasmic microtubule plus-end
Parent terms: is a protein localization to microtubule plus-end; is a protein localization to cytoplasmic microtubule
